Disease: Hypospadias
Species: Homo sapiens
Database: Comparative Toxicogenomics Database
Identifier: MESH:D007021

Marker or mechanism genes (5):
- ATF3 (activating transcription factor 3): PMID 18001166
- DGKK (diacylglycerol kinase kappa): PMID 21113153, 27098078
- MAMLD1 (mastermind like domain containing 1): PMID 21559465
- HSD3B2 (hydroxy-delta-5-steroid dehydrogenase, 3 beta- and steroid delta-isomerase 2): PMID 14764821
- HHIP (hedgehog interacting protein): PMID 31568847
